# LINC01507

Organism: Homo sapiens
Source: Enrichr library lncHUB lncRNA Co-Expression
Set type: genes whose expression correlates most with the named gene across public RNA-seq samples
Resource: https://amp.pharm.mssm.edu/lnchub/

Genes (100):
- ACAA2 (acetyl-CoA acyltransferase 2)
- ACAD11 (acyl-CoA dehydrogenase family member 11)
- ACADL (acyl-CoA dehydrogenase long chain)
- ACMSD (aminocarboxymuconate semialdehyde decarboxylase)
- ACSM2A (acyl-CoA synthetase medium chain family member 2A)
- ACSM2B (acyl-CoA synthetase medium chain family member 2B)
- AGXT2 (alanine--glyoxylate aminotransferase 2)
- ARHGAP24 (Rho GTPase activating protein 24)
- ARHGEF28 (Rho guanine nucleotide exchange factor 28)
- ASPA (aspartoacylase)
- BBOX1 (gamma-butyrobetaine hydroxylase 1)
- BHMT2 (betaine--homocysteine S-methyltransferase 2)
- BICC1 (BicC family RNA binding protein 1)
- BIVM (basic, immunoglobulin-like variable motif containing)
- BKGD (beta-keto-L-gulonate decarboxylase)
- BLOC1S5 (biogenesis of lysosomal organelles complex 1 subunit 5)
- CCDC198 (coiled-coil domain containing 198)
- CLCN5 (Cl-/H+ antiporter 5)
- CLEC18A (C-type lectin domain family 18 member A)
- CLEC18C (C-type lectin domain family 18 member C)
- CLTRN (collectrin, amino acid transport regulator)
- CMBL (carboxymethylenebutenolidase homolog)
- CNDP2 (carnosine dipeptidase 2)
- CRYL1 (crystallin lambda 1)
- CRYZ (crystallin zeta)
- CUBN (cubilin)
- CYS1 (cystin 1)
- DAB2 (DAB adaptor protein 2)
- DMGDH (dimethylglycine dehydrogenase)
- ENPEP (glutamyl aminopeptidase)
- EPB41L4A (erythrocyte membrane protein band 4.1 like 4A)
- EVC (EvC ciliary complex subunit 1)
- FAHD1 (FAH domain containing oxaloacetate decarboxylase 1)
- FAM149A (family with sequence similarity 149 member A)
- FBXL5 (F-box and leucine rich repeat protein 5)
- FBXO17 (F-box protein 17)
- FMO1 (flavin containing dimethylaniline monoxygenase 1)
- FXYD2 (FXYD domain containing ion transport regulator 2)
- FXYD6-FXYD2 (FXYD6-FXYD2 readthrough)
- GALNT14 (polypeptide N-acetylgalactosaminyltransferase 14)
- GGT1 (gamma-glutamyltransferase 1)
- GIPC2 (GIPC PDZ domain containing family member 2)
- GLYAT (glycine-N-acyltransferase)
- HAVCR1 (hepatitis A virus cellular receptor 1)
- HNF1B (HNF1 homeobox B)
- HOGA1 (4-hydroxy-2-oxoglutarate aldolase 1)
- IMPA2 (inositol monophosphatase 2)
- ITM2B (integral membrane protein 2B)
- KANSL1L (KAT8 regulatory NSL complex subunit 1 like)
- KIAA1191 (KIAA1191)
- KL (klotho)
- LRP2 (LDL receptor related protein 2)
- NAT8 (N-acetyltransferase 8 (putative))
- NPHP3-ACAD11 (NPHP3-ACAD11 readthrough (NMD candidate))
- NPR3 (natriuretic peptide receptor 3)
- PAQR5 (progestin and adipoQ receptor family member 5)
- PDZK1 (PDZ domain containing 1)
- PDZK1IP1 (PDZK1 interacting protein 1)
- PKD2 (polycystin 2, transient receptor potential cation channel)
- PKHD1 (PKHD1 ciliary IPT domain containing fibrocystin/polyductin)
- PLIN2 (perilipin 2)
- POU3F3 (POU class 3 homeobox 3)
- PPP2R3A (protein phosphatase 2 regulatory subunit B''alpha)
- PREPL (prolyl endopeptidase like)
- PRKAA2 (protein kinase AMP-activated catalytic subunit alpha 2)
- RAB11FIP5 (RAB11 family interacting protein 5)
- RBP5 (retinol binding protein 5)
- RETREG1 (reticulophagy regulator 1)
- SEC14L6 (SEC14 like lipid binding 6)
- SETD3 (SET domain containing 3, actin N3(tau)-histidine methyltransferase)
- SHMT1 (serine hydroxymethyltransferase 1)
- SLC16A12 (solute carrier family 16 member 12)
- SLC16A4 (solute carrier family 16 member 4)
- SLC17A1 (solute carrier family 17 member 1)
- SLC17A3 (solute carrier family 17 member 3)
- SLC22A11 (solute carrier family 22 member 11)
- SLC22A2 (solute carrier family 22 member 2)
- SLC22A24 (solute carrier family 22 member 24)
- SLC22A5 (solute carrier family 22 member 5)
- SLC28A1 (solute carrier family 28 member 1)
- SLC37A4 (solute carrier family 37 member 4)
- SLC3A1 (solute carrier family 3 member 1)
- SLC47A1 (solute carrier family 47 member 1)
- SLC5A10 (solute carrier family 5 member 10)
- SLC6A13 (solute carrier family 6 member 13)
- SLCO4C1 (solute carrier organic anion transporter family member 4C1)
- SNX29 (sorting nexin 29)
- SULT1C4 (sulfotransferase family 1C member 4)
- TAL2 (TAL bHLH transcription factor 2)
- TCN2 (transcobalamin 2)
- TINAG (tubulointerstitial nephritis antigen)
- TLR3 (toll like receptor 3)
- TM4SF18 (transmembrane 4 L six family member 18)
- TMEM140 (transmembrane protein 140)
- TMEM37 (transmembrane protein 37)
- TRABD2B (TraB domain containing 2B)
- TSPAN12 (tetraspanin 12)
- UGT2A3 (UDP glucuronosyltransferase family 2 member A3)
- VCAM1 (vascular cell adhesion molecule 1)
- ZNF395 (zinc finger protein 395)
